Phenotype: decreased IgA level
Species: Mus musculus
Database: Mouse Genome Informatics, Mammalian Phenotype annotations of single-gene genotypes
Description: less than normal immunoglobulin class A level
Identifier: MP:0001807
Synonyms: reduced IgA level
Parent terms: is a decreased immunoglobulin level; is a abnormal IgA level

Genes whose perturbation gives this phenotype (62):
- Usp12 (ubiquitin specific peptidase 12): Usp12<tm1a(EUCOMM)Hmgu>/Usp12<tm1a(EUCOMM)Hmgu>
- Cd207 (CD207 antigen): Cd207<tm1.1Cfg>/Cd207<tm1.1Cfg> PMID:23118208
- Gm40600 (predicted gene, 40600): Gm40600<em1Cya>/Gm40600<em1Cya> PMID:33987830
- Nfkbia (nuclear factor of kappa light polypeptide gene enhancer in B cells inhibitor, alpha): Nfkbia<tm1.1Smiy>/Nfkbia<tm1.1Smiy> PMID:21333553
- Nfkb1 (nuclear factor of kappa light polypeptide gene enhancer in B cells 1, p105): Nfkb1<tm1Bal>/Nfkb1<tm1Bal> PMID:7834752; Nfkb1<tm1a(KOMP)Wtsi>/Nfkb1<tm1a(KOMP)Wtsi> PMID:24652767
- Igh (immunoglobulin heavy chain complex): Igh<tm1.2Rsky>/Igh<tm1.2Rsky> PMID:17420268; Igh<tm1Cog>/Igh<tm1Cog> PMID:12471120; Igh<tm4.1Cog>/Igh<tm4.1Cog> PMID:22250990; 1 more
- Ccr10 (C-C motif chemokine receptor 10): Ccr10<tm1Cge>/Ccr10<tm1Cge> PMID:18941222
- Lig4 (ligase IV, DNA, ATP-dependent): Lig4<tm2.1Fwa>/Lig4<tm2.1Fwa> PMID:20133615
- Il6st (interleukin 6 signal transducer): Il6st<tm1Ard>/Il6st<tm1Ard> PMID:11457894; Il6st<tm3Thir>/Il6st<tm3Thir> PMID:10661409
- Rela (Rela proto-oncogene, NFKB subunit): Rela<tm1Yuo>/Rela<tm1Yuo> PMID:9120401
- Pvr (poliovirus receptor): Pvr<tm1Gbn>/Pvr<tm1Gbn> PMID:17621371
- Tnf (tumor necrosis factor): Lta/Tnf<tm1Eug>/Lta/Tnf<tm1Eug> PMID:8671586
- Rag2 (recombination activating gene 2): Rag2<tm1Avla>/Rag2<tm1Avla> PMID:17476358
- Icosl (icos ligand): Icosl<tm1Kplm>/Icosl<tm1Kplm> PMID:12714510
- Adgrg3 (adhesion G protein-coupled receptor G3): Adgrg3<tm1Zgwg>/Adgrg3<tm1Zgwg> PMID:24113187
- Dll1 (delta like canonical Notch ligand 1): Dll1<tm1Gos>/Dll1<+> PMID:19562077
- Cd19 (CD19 antigen): Cd19<tm1Tft>/Cd19<tm1Tft> PMID:7542548; Cd19<tm1Tft>/Cd19<tm1Tft> PMID:11509585; Cd19<tm1Tft>/Cd19<tm1Tft> PMID:18467694
- Ercc6l2 (excision repair cross-complementing rodent repair deficiency, complementation group 6 like 2): Ercc6l2<em1Mengf>/Ercc6l2<em1Mengf> PMID:32355287
- Pax5 (paired box 5): Pax5<m1Btlr>/Pax5<m1Btlr>
- Ighm (immunoglobulin heavy constant mu): Ighm<tm1Cgn>/Ighm<tm1Cgn> PMID:19727123; Ighm<tm1.1(IGH-2)Cog>/Ighm<tm1.1(IGH-2)Cog> PMID:20133609
- Pou2af1 (POU domain, class 2, associating factor 1): Pou2af1<tm1Rgr>/Pou2af1<tm1Rgr> PMID:8849728; Pou2af1<tm1Pjln>/Pou2af1<tm1Pjln> PMID:8977324
- Il23a (interleukin 23, alpha subunit p19): Il23a<tm1Ngh>/Il23a<tm1Ngh> PMID:14978083
- Pigr (polymeric immunoglobulin receptor): Pigr<tm1Fejo>/Pigr<tm1Fejo> PMID:10510081; Pigr<tm1Rast>/Pigr<tm1Rast> PMID:12594279; Pigr<tm1Ohw>/Pigr<tm1Ohw> PMID:10553061; 1 more
- Rif1 (replication timing regulatory factor 1): Rif1<Gt(XT0278)Wtsi>/Rif1<Gt(XT0278)Wtsi> PMID:23333305
- Nfkb2 (nuclear factor of kappa light polypeptide gene enhancer in B cells 2, p49/p100): Nfkb2<tm1Sbn>/Nfkb2<tm1Sbn> PMID:9432973; Nfkb2<tm2Brv>/Nfkb2<tm2Brv> PMID:9432976; Nfkb2<Lym1>/Nfkb2<Lym1> PMID:18025196
- Cd40lg (CD40 ligand): Cd40lg<tm1Flv>/Cd40lg<tm1Flv> PMID:7882172; Cd40lg<tm1Imx>/Y PMID:7964465
- Ltb (lymphotoxin B): Ltb<tm1Flv>/Ltb<tm1Flv> PMID:9133428
- Hoxc4 (homeobox C4): Hoxc4<tm2.1Mrc>/Hoxc4<tm2.1Mrc> PMID:19363484
- Igha (immunoglobulin heavy constant alpha): Igha<tm1Grh>/Igha<tm1Grh> PMID:10072491
- Tnfsf13 (tumor necrosis factor (ligand) superfamily, member 13): Tnfsf13<tm1Geha>/Tnfsf13<tm1Geha> PMID:14988498; Tnfsf13<tm1Pod>/Tnfsf13<+> PMID:19016524; Tnfsf13<tm1Pod>/Tnfsf13<tm1Pod> PMID:19016524
- Icos (inducible T cell co-stimulator): Icos<tm1Mak>/Icos<tm1Mak> PMID:19915142; Icos<tm1.1Wks>/Icos<tm1.1Wks> PMID:19915142
- Cd83 (CD83 antigen): Cd83<tm1Tft>/Cd83<tm1Tft> PMID:11955430
- Niban3 (niban apoptosis regulator 3): Niban3<tm1Jyw>/Niban3<tm1Jyw> PMID:31412363
- Cd40 (CD40 antigen): Cd40<tm1Kik>/Cd40<tm1Kik> PMID:7534202; Cd40<tm1Geha>/Cd40<tm1Geha> PMID:9088978
- Tnfrsf13b (tumor necrosis factor receptor superfamily, member 13b): Tnfrsf13b<tm1Rjb>/Tnfrsf13b<tm1Rjb> PMID:11371359; Tnfrsf13b<tm1Rjb>/Tnfrsf13b<tm1Rjb> PMID:15630136
- Ccr6 (C-C motif chemokine receptor 6): Ccr6<tm1Lira>/Ccr6<tm1Lira> PMID:10843382
- Card11 (caspase recruitment domain family, member 11): Card11<tm1Litt>/Card11<tm1Litt> PMID:12867038; Card11<tm1Pngr>/Card11<tm1Pngr> PMID:12818158; Card11<tm1Vmd>/Card11<tm1Vmd> PMID:12867037
- Sharpin (SHANK-associated RH domain interacting protein): Sharpin<cpdm>/Sharpin<cpdm> PMID:10201907
- Son (Son DNA binding protein): Son<em1.1Bcgen>/Son<+> PMID:38290089
- Sppl2a (signal peptide peptidase like 2A): Sppl2a<tm1Dgen>/Sppl2a<tm1Dgen> PMID:23267013; Sppl2a<tm1Basc>/Sppl2a<tm1Basc> PMID:23267015
- Parp14 (poly (ADP-ribose) polymerase family, member 14): Parp14<Gt(OST415485)Lex>/Parp14<Gt(OST415485)Lex> PMID:19147789
- Madcam1 (mucosal vascular addressin cell adhesion molecule 1): Madcam1<tm1.2Nwag>/Madcam1<tm1.2Nwag> PMID:19450594
- Atp11c (ATPase, class VI, type 11C): Atp11c<m1Btlr>/Y PMID:21423172
- Map3k14 (mitogen-activated protein kinase kinase kinase 14): Map3k14<tm1Rds>/Map3k14<tm1Rds> PMID:11251123; Map3k14<aly>/Map3k14<aly> PMID:10319865; Map3k14<tm1.2Gne>/Map3k14<tm1.2Gne> PMID:26116508
- Ifng (interferon gamma): Ifng<tm1Ts>/Ifng<tm1Ts> PMID:9109438
- St6galnac2 (ST6 (alpha-N-acetyl-neuraminyl-2,3-beta-galactosyl-1,3)-N-acetylgalactosaminide alpha-2,6-sialyltransferase 2): St6galnac2<tm1.1Cfg>/St6galnac2<tm1.1Cfg> PMID:23118208
- Gcnt3 (glucosaminyl (N-acetyl) transferase 3, mucin type): Gcnt3<tm1.1Jxm>/Gcnt3<tm1.1Jxm> PMID:19349303
- Lta (lymphotoxin A): Lta<tm1Tab>/Lta<tm1Tab> PMID:7636227; Lta/Tnf<tm1Eug>/Lta/Tnf<tm1Eug> PMID:8671586
- Zfp574 (zinc finger protein 574): Zfp574<em1Btlr>/Zfp574<em1Btlr> PMID:39047044
- Batf (basic leucine zipper transcription factor, ATF-like): Batf<tm1.1Ejt>/Batf<tm1.1Ejt> PMID:20421391
- Pik3cd (phosphatidylinositol-4,5-bisphosphate 3-kinase catalytic subunit delta): Pik3cd<tm1.1Bvan>/Pik3cd<tm1.1Bvan> PMID:12130661
- Bach2 (BTB and CNC homology, basic leucine zipper transcription factor 2): Bach2<tm1Igar>/Bach2<tm1Igar> PMID:15152264
- Ccl28 (C-C motif chemokine ligand 28): Ccl28<tm1Takna>/Ccl28<tm1Takna> PMID:29237777
- Il5ra (interleukin 5 receptor, alpha): Il5ra<tm1Ktk>/Il5ra<tm1Ktk> PMID:8630733; Il5ra<tm1Ktk>/Il5ra<tm1Ktk> PMID:15128785
- Cyp7b1 (cytochrome P450, family 7, subfamily b, polypeptide 1): Cyp7b1<tm1Rus>/Cyp7b1<tm1Rus> PMID:19805370
- Cd79b (CD79B antigen): Cd79b<m1Ghost>/Cd79b<m1Ghost> PMID:19727123
- Bst1 (bone marrow stromal cell antigen 1): Bst1<tm1Thir>/Bst1<tm1Thir> PMID:9780166
- Aicda (activation-induced cytidine deaminase): Aicda<tm1Hon>/Aicda<tm1Hon> PMID:21258321
- Il6 (interleukin 6): Il6<tm1Poli>/Il6<tm1Poli> PMID:8666893
- Il21r (interleukin 21 receptor): Il21r<tm1Kopf>/Il21r<tm1Kopf> PMID:17077330
- Stat6 (signal transducer and activator of transcription 6): Stat6<tm1Gru>/Stat6<tm1Gru> PMID:12441072
- Sh3bp2 (SH3-domain binding protein 2): Sh3bp2<tm1Rtpl>/Sh3bp2<tm1Rtpl> PMID:17283041
